# BL476 (AHCTF1)

Organism: Homo sapiens
Source: Harmonizome dataset NURSA Protein Complexes
Set type: protein complex
Association: protein-protein complex associations by identification of protein in complex recovered using IP-MS
Measurement: protein complex by immuno-precipitation followed by mass spectrometry

Genes (368):
TUBGCP3, BRIX1, MTA2, RPL3, CPSF6, SRSF1, RPL11, ELOB, SF3B2, U2SURP, MATR3, DIAPH1, PSME3, HSPB1, MED8, TUBG2, PCBP2, KHDRBS1, CPSF7, RPL7, CCT4, HSPA5, SF3B3, BPTF, LDHA,
BHLHE40, PRPF19, RPL15, RPS4X, UBR5, PLRG1, TPR, NACA, NOP16, SEPTIN2, HNRNPU, NELFB, RACGAP1, AAR2, PRPF3, TGIF2, FASN, RIF1, HDAC2, RCN1, AHCTF1, CCAR1, GTF3C2, RPL17P39, RPS3,
RPS8, API5, MAGED2, DDX3Y, SNRNP200, HNRNPUL1, RAD50, RPS6, CD2BP2, EIF4A3, SRSF2, DDX41, WRNIP1, SNRPB2, RBM6, BACC1, FHL3, PARP1, HNRNPH1, PRKDC, HSPA1B, CCT6A, ALYREF, CSE1L, RPL10,
HELLS, ZC3H13, RSRC2, EWSR1, HSPA2, ACTG1, NUP98, ZC3HAV1L, RBMXL1, RPLP0, DDX50, DNAJC8, WIZ, LRRC40, SMNDC1, SF3A1, MSH6, RANGAP1, RPS3A, TAF15, SF1, SYMPK, TARDBP, C4B, ILF2,
HNRNPD, XPO1, YLPM1, HNRNPH2, RBM10, PRPF6, PRPF4, FNBP4, PRP4K, EBNA1BP2, PLOD3, HSP90AB1, SMARCE1, LUC7L2, TCOF1, SRSF3, KLF5, CCAR2, ACTC1, HNRNPA0, TUBB2A, TOX4, RGPD4, HNRNPA3, RFC4,
CLASP1, GATAD2B, SNRNP27, HSPA1L, NADSYN1, SMARCA5, CCT2, RUVBL1, H1-1, RPS2, RPL23A, TUBA1C, HNRNPH3, DDX39A, SCAF8, RPL19, SYF2, EIF4A1, PCBP1, DDX52, SF3B1, RNPS1, RUVBL2, DCD, C1orf35,
WDR82, RANBP2, GTF3C3, PDS5A, FIP1L1, ILF3, TAF9B, RPRD2, RRM2, CDC5L, IQGAP1, NBN, SHC1, B3GLCT, ACTG2, PAXBP1, TUBB4B, CDK9, SNRPA1, EEF1A2, NUDT21, RPL4, NUP43, CHLSN, BANP,
EIF4G1, EIF6, TUBA3E, TPX2, EFTUD2, HDAC1, RPL13A, SERBP1, RPL9, ACTB, SMC1A, SRPK2, RPL8, TRIP13, VPS72, RPS7, ELAVL1, RBMX, ANXA2, UBA1, PRPF38A, RBM14, VIRMA, SNRPC, DIDO1,
RPL7A, GART, MLH1, FUS, ARHGEF2, DDX19A, NUP37, GCN1, CWC22, SRSF7, WEE1, ZNF148, SMC3, RBM4, TUBGCP2, RFC5, DSP, LAS1L, RPS5, TTC13, NUP133, LUC7L3, DDX23, SMARCA4, IK,
NUP107, KPNB1, TUBB3, DHX38, CHD8, RPL18A, SFSWAP, ACTR5, STK4, NUP85, SNRPN, INTS1, HSPA6, DDX21, MRGBP, PRDX1, DDX42, RFC2, RPL21, PRPF8, TUBB6, RBM15, RBBP4, RPS9, SNRNP70,
HEATR5A, HNRNPF, YWHAG, PUF60, RPS4Y1, RPL6, ENO1, RACK1, DDX5, H4C1, HNRNPK, RBBP7, RAVER1, RBM17, RBM39, RPL13, CNN2, LMNA, TOP2A, FEN1, ZGPAT, MOB1A, NOLC1, CHERP, EIF4A2,
KIF2C, SNRNP40, TUBA1B, RPL5, ACTL6A, DDIT4, RPL14, SF3A3, TBL1XR1, CFAP20, RPL18, HSPD1, KIF23, TUBB, DYNLL2, DDX17, U2AF2, SCAF4, THRAP3, RBM42, EEF1A1, HNRNPA2B1, RSRC1, SMARCC2, MRE11,
RBM25, TRIM28, RGPD8, PIAS1, ZCRB1, USP39, RPS14, HNRNPAB, LOC653155, HNRNPA1, DHX15, EEF1G, RPL10A, G3BP1, DHX9, PCBP3, GAPDH, YWHAZ, PDCD6, NPM1, HNRNPM, SFPQ, U2AF1, VIM, PRPF31,
MAD1L1, POLDIP3, MKI67, IPO5, NONO, DDX3X, COPZ1, SMU1, NUMA1, SF3B4, BUD23, ZC3HAV1, SNRPA, RXRB, DHX8, CEP170, HCFC1, HSP90AA1, TUBB7P, RFC3, SRRM1, TFIP11, PTBP1, GTF2I, LUC7L,
RPSA, CNOT9, SEPHS1, PSPC1, WTAP, DDX46, SART1, CNOT1, ATAD5, SEH1L, SEPTIN9, NUP160, ELF1, SPTBN1, AIP, DNM2, HLTF, HSPA8
